abnormality of the heart valves
Homo sapiens, Harmonizome dataset GWASdb SNP-Phenotype Associations

An abnormality of a Cardiac valve. (Human Phenotype Ontology, HP_0001654)

Link: http://jjwanglab.org/gwasdb/gwasdb2/gwasdb2/go_trait/HP:0001654
Set type: phenotype
Association: gene-phenotype associations by manual GWAS curation
Measurement: genetic association by data aggregation from genome-wide association and other genetic association studies

Genes (15):
MAML3, LPA, NHERF2, HLA-B, PIEZO1, SLC17A3, ZNF385D, REXO4, MYLK, ZBTB16, TNFRSF1A, AXIN1, PDIA2, CD44, CSF1R
